# Macrophages

Organism: Homo sapiens
Source: ImSig immune signatures

Genes (78):
PLEKHO2, C5AR1, FCGR1BP, FPR3, C3AR1, MYO1F, FCGR1A, MS4A7, TLR8, IGSF6, ITGAM, NR1H3, CTSB, MS4A4A, LAIR1, LILRB4, AOAH, C1orf54, HLA-DRB6, HK3, CMKLR1, IFI30, FCGR3B, CD74, DPYD,
FCER1G, CCRL2, ADA2, CD68, TNFAIP2, TMEM140, TNFRSF1B, MNDA, SPI1, C1QB, CTSS, CSF1R, TBXAS1, ADAMDEC1, CD163, SNX10, C2, ATP8B4, ADGRE2, FCGR2A, NPL, CCR1, TYMP, TYROBP, LAPTM5,
SLCO2B1, MSR1, MAN2B1, LY96, SLC31A2, LIPA, CD86, CYBB, ARRB2, SCPEP1, GPNMB, ITGAX, CD4, CD300A, MFSD1, VSIG4, NCKAP1L, ITGB2, TNFSF13B, C1QA, TRPV2, SLC15A3, CYTH4, SLAMF8, BCL2A1,
CLEC7A, PLA2G7, ADORA3
